Organism: Rattus norvegicus
Source: Gene Ontology annotations
Aspect: biological process
Evidence codes: ISO sequence orthology; ISS sequence or structural similarity

Genes annotated directly (2):
- Clec4a3 (C-type lectin domain family 4, member A3): involved in, ISO
- Clec4a (C-type lectin domain family 4, member A): involved in, ISS

GO term: plasmacytoid dendritic cell antigen processing and presentation
The process in which a plasmacytoid dendritic cell expresses antigen (peptide or lipid) on its cell surface in association with an MHC protein complex.
Identifier: GO:0002470
Parent terms: is a dendritic cell antigen processing and presentation
